Organism: Rattus norvegicus
Source: miEAA, GO Annotations indirect mature

microRNAs (5):
rno-miR-181a-5p, rno-miR-30a-5p, rno-miR-30b-5p, rno-miR-30c-5p, rno-miR-34a-5p

microRNA set: germ cell nucleus (GO:0043073)
